T-cell prolymphocytic leukemia
Mus musculus, Alliance of Genome Resources disease annotations

A prolymphocytic leukemia that is characterized by the proliferation of small to medium sized prolymphocytes with a mature T-cell phenotype, involving the blood, bone marrow, lymph nodes, liver, spleen, and skin.

Identifier: DOID:0081042
Synonyms: chronic T-lymphocytic leukemia; Prolymphocytic leukemia, T-cell type; T-cell chronic leukemia; T-cell chronic lymphocytic leukemia; T-Cell Prolymphocytic Leukemias; T-Cell Prolymphocytic Leukemia, Somatic
Parent terms: is a prolymphocytic leukemia; is a T-cell acute lymphoblastic leukemia
Evidence codes: IEA electronic annotation

Associated genes (1):
- Jak3 (Janus kinase 3): implicated via orthology, IEA based on JAK3 (Hsa)
